bipolar budding pattern: absent
Saccharomyces cerevisiae S288C, Saccharomyces Genome Database phenotype annotations

Localization of the emerging bud at the cell pole opposite the previous bud site.

Genes whose perturbation gives this phenotype (2):
- BUD2 (GTPase-activating protein BUD2): reduction of function, homozygous diploid, in an a/alpha diploid PMID:2065354
- RSR1 (Ras family GTPase RSR1): reduction of function, homozygous diploid, in an a/alpha diploid PMID:2065354
